# apolipoprotein

Organism: Homo sapiens
Source: Harmonizome dataset GeneRIF Biological Term Annotations
Set type: biological term
Association: gene-biological term associations from literature-supported statements describing functions of genes
Measurement: association by literature curation

Genes (147):
CDC42, ENO1, VEGFA, PLAUR, NAT2, SHBG, ABCA1, PLTP, HNF4A, RBP4, ALB, ATP7A, LPA, TTR, IL17A, APOM, VCP, CALHM1, SAA1, FCN2, FGG, COMT, APOL1, HFE, LRP8,
APOC1, ABCB1, PCSK9, HNRNPA1, LCAT, C4A, MIR33A, CFH, B2M, PON1, BCL2, HTR6, APOC3, LIPC, ABCG1, ERN1, ATP7B, NOTCH3, BCHE, F5, CREB1, RELN, FOXP3, NR1I2, CETP,
LPL, PGK1, SERPINB4, GCKR, LDLR, MAPT, APOB, STAT1, CHAT, SRC, PRKCA, GRB2, SERPINA3, APOA2, APOL2, SNCA, SERPINE1, CLU, USF1, APCS, ESR1, FABP5, ADIPOQ, LEP, PPARA,
HSPG2, CHRM2, ANXA2, FN1, GBA1, APP, ITGAV, F10, FOXA2, SERPINA1, LIPG, STAT3, MTTP, EDN1, NEFL, APOA1, NR1H3, GOSR1, JUN, NR2F1, APOL6, HSPA5, APOO, APOBEC1, APOBEC3F,
GSTM3, IDE, PPARD, HNF1A, MAPK3, NR5A2, MMP14, CUBN, CRP, APOF, SDC1, F11, HP, GSK3B, HHEX, APOE, CD4, S100B, NF1, CA1, APOD, KIF11, BACE1, C3, PPARG,
SCARB1, F2, F7, INSIG2, APOBEC3G, APOC2, SNCB, ATP5F1B, MYOC, NEDD9, LOXL1, APOBR, MTHFR, NOS3, ANGPTL3, SIRT1, ACE, SORT1, APOA4, APOA5, SP1, ACHE
